Organism: Gallus gallus
Source: miRDB v6.0
Method: targets predicted by MirTarget, scored from 50 to 100; a score above 80 is most likely real

Predicted targets, score 80 to 90 (6):
- RNF138 (ring finger protein 138)
- PRDX4 (peroxiredoxin 4)
- UBAP2L (ubiquitin associated protein 2 like)
- PNRC1 (proline rich nuclear receptor coactivator 1)
- OSBPL8 (oxysterol binding protein like 8)
- MXI1 (MAX interactor 1, dimerization protein)

Transcript models since retired from RefSeq, score 80 or more (5):
XM_015282602, XM_015282604, XM_015282606, XM_015283165, XM_004937583

microRNA: gga-miR-12209-3p
